Organism: Homo sapiens
Source: miEAA, miRWalk Organs mature

microRNAs (46):
hsa-let-7d-5p, hsa-miR-106a-5p, hsa-miR-106b-5p, hsa-miR-1226-3p, hsa-miR-1258, hsa-miR-126-3p, hsa-miR-128-3p, hsa-miR-133a-3p, hsa-miR-133b, hsa-miR-141-3p, hsa-miR-146a-5p, hsa-miR-146b-5p, hsa-miR-155-5p, hsa-miR-15a-5p, hsa-miR-184, hsa-miR-192-5p, hsa-miR-197-3p, hsa-miR-200a-3p, hsa-miR-200b-3p, hsa-miR-200c-3p, hsa-miR-203a-3p, hsa-miR-205-5p, hsa-miR-21-5p, hsa-miR-212-3p, hsa-miR-217-5p,
hsa-miR-218-5p, hsa-miR-221-3p, hsa-miR-27b-3p, hsa-miR-302a-3p, hsa-miR-330-3p, hsa-miR-346, hsa-miR-429, hsa-miR-451a, hsa-miR-483-3p, hsa-miR-497-5p, hsa-miR-513a-5p, hsa-miR-532-5p, hsa-miR-595, hsa-miR-603, hsa-miR-622, hsa-miR-7-5p, hsa-miR-769-5p, hsa-miR-92b-3p, hsa-miR-93-5p, hsa-miR-96-5p, hsa-miR-98-5p

microRNA set: Epithelial Cells
